# respiratory growth: decreased rate (part 1 of 3)

Organism: Saccharomyces cerevisiae S288C
Source: Saccharomyces Genome Database phenotype annotations

Growth while utilizing a nonfermentable carbon source.

Genes whose perturbation gives this phenotype (610):
- AAT1: null, homozygous diploid, competitive growth, glycerol, ethanol, lactate medium PMID:12134146
- AAT2: null, homozygous diploid, competitive growth, glycerol, ethanol, lactate medium PMID:12134146
- ABF2: null, homozygous diploid, competitive growth, glycerol, ethanol, lactate medium PMID:12134146
- ACO1: null, homozygous diploid, competitive growth, glycerol, ethanol, lactate medium PMID:12134146
- ADA2: null, systematic mutation set, glycerol carbon source PMID:11907266
- AEP1: null, homozygous diploid, competitive growth, glycerol, ethanol, lactate medium PMID:12134146
- AEP2 (Aep2p): null, homozygous diploid, competitive growth, glycerol, ethanol, lactate medium PMID:12134146
- AEP3: null, homozygous diploid, competitive growth, glycerol, ethanol, lactate medium PMID:12134146
- AFG1 (Afg1p): null, classical genetics, elevated temperature (37°C) PMID:17430883; null, large-scale survey, nonfermentable carbon source (2% glycerol) PMID:19300474
- AFG3: null, homozygous diploid, competitive growth, glycerol, ethanol, lactate medium PMID:12134146
- AFT1: null, homozygous diploid, competitive growth, glycerol, ethanol, lactate medium PMID:12134146
- AGC1: null, classical genetics, oxaloacetate (10 mM) PMID:14622413
- AIM10 (putative proline--tRNA ligase AIM10): null, homozygous diploid, competitive growth, glycerol, ethanol, lactate medium PMID:12134146
- AIM11: null, homozygous diploid, competitive growth, glycerol, ethanol, lactate medium PMID:12134146
- AIM19: null, large-scale survey, nonfermentable carbon source (2% glycerol) PMID:19300474
- AIM22: null, homozygous diploid, competitive growth, glycerol, ethanol, lactate medium PMID:12134146
- AIM24: null, large-scale survey, nonfermentable carbon source (2% glycerol) PMID:19300474
- AIM26: null, homozygous diploid, competitive growth, glycerol, ethanol, lactate medium PMID:12134146
- AIM34: null, large-scale survey, nonfermentable carbon source (2% glycerol) PMID:19300474
- AIM36: null, large-scale survey, nonfermentable carbon source (2% glycerol) PMID:19300474
- AIM44: null, homozygous diploid, competitive growth, glycerol, ethanol, lactate medium PMID:12134146
- ALD4: null, classical genetics, nonfermentable carbon source, slightly slower growth on ethanol-containing media as the sole carbon source relative to wt PMID:39462103
- ALY1: null, systematic mutation set, glycerol carbon source PMID:11907266
- APQ13: null, systematic mutation set, glycerol carbon source PMID:11907266
- ARD1: null, homozygous diploid, competitive growth, glycerol, ethanol, lactate medium PMID:12134146
- ARP9: null, homozygous diploid, competitive growth, glycerol, ethanol, lactate medium PMID:12134146
- ATG1: null, classical genetics, glycerol/ethanol PMID:17404498
- ATG12: null, classical genetics, glycerol/ethanol PMID:17404498
- ATG17: null, homozygous diploid, competitive growth, glycerol, ethanol, lactate medium PMID:12134146
- ATG18: null, classical genetics, rich glycerol medium PMID:11536337
- ATG8: null, classical genetics, glycerol/ethanol PMID:17404498
- ATP1: null, homozygous diploid, competitive growth, glycerol, ethanol, lactate medium PMID:12134146
- ATP10: null, homozygous diploid, competitive growth, glycerol, ethanol, lactate medium PMID:12134146
- ATP11: null, homozygous diploid, competitive growth, glycerol, ethanol, lactate medium PMID:12134146
- ATP12: null, homozygous diploid, competitive growth, glycerol, ethanol, lactate medium PMID:12134146
- ATP14: null, homozygous diploid, competitive growth, glycerol, ethanol, lactate medium PMID:12134146
- ATP15: null, homozygous diploid, competitive growth, glycerol, ethanol, lactate medium PMID:12134146
- ATP16: null, classical genetics PMID:16608846
- ATP17: null, homozygous diploid, competitive growth, glycerol, ethanol, lactate medium PMID:12134146
- ATP18: null, classical genetics PMID:9867878; null, homozygous diploid, competitive growth, glycerol, ethanol, lactate medium PMID:12134146
- ATP2 (F1F0 ATP synthase subunit beta): null, homozygous diploid, competitive growth, glycerol, ethanol, lactate medium PMID:12134146; activation, classical genetics, non-fermentable carbon source, decreased growth rate on glycerol-containing media PMID:36030696
- ATP20: null, classical genetics, nonfermentable carbon source (lactate liquid medium), mitochondrial membrane potential is reduced PMID:16551625
- ATP22 (Atp22p): null, homozygous diploid, competitive growth, glycerol, ethanol, lactate medium PMID:12134146
- ATP23: null, systematic mutation set, glycerol carbon source PMID:11907266; null, homozygous diploid, competitive growth, glycerol, ethanol, lactate medium PMID:12134146
- ATP25: null, homozygous diploid, competitive growth, glycerol, ethanol, lactate medium PMID:12134146
- ATP4: null, homozygous diploid, competitive growth, glycerol, ethanol, lactate medium PMID:12134146
- ATP5: null, homozygous diploid, competitive growth, glycerol, ethanol, lactate medium PMID:12134146
- ATP6: reduction of function, classical genetics PMID:17855363; reduction of function, classical genetics, rich glycerol N3 PMID:19269308; reduction of function, classical genetics, N3 glycerol PMID:22789932
- ATP7 (F1F0 ATP synthase subunit d): null, homozygous diploid, competitive growth, glycerol, ethanol, lactate medium PMID:12134146
- ATX1: null, systematic mutation set, glycerol carbon source PMID:11907266; null, homozygous diploid, competitive growth, glycerol, ethanol, lactate medium PMID:12134146
- AVT5: null, homozygous diploid, competitive growth, glycerol, ethanol, lactate medium PMID:12134146
- BCS1: null, homozygous diploid, competitive growth, glycerol, ethanol, lactate medium PMID:12134146; reduction of function, classical genetics, nonfermentable carbon source, weak growth on ethanol/glycerol, respiratory substrates PMID:19285991
- BRO1: null, homozygous diploid, competitive growth, glycerol, ethanol, lactate medium PMID:12134146
- BUB1: null, systematic mutation set, glycerol carbon source PMID:11907266
- BUB3: null, systematic mutation set, glycerol carbon source PMID:11907266
- BUD16: null, homozygous diploid, competitive growth, glycerol, ethanol, lactate medium PMID:12134146
- BUD23: null, systematic mutation set, glycerol carbon source PMID:11907266
- BUD32: null, systematic mutation set, glycerol carbon source PMID:11907266
- BUL1: null, homozygous diploid, competitive growth, glycerol, ethanol, lactate medium PMID:12134146
- CAT8: null, homozygous diploid, competitive growth, glycerol, ethanol, lactate medium PMID:12134146
- CAX4 (dolichyldiphosphatase): null, systematic mutation set, glycerol carbon source PMID:11907266
- CBP1: null, homozygous diploid, competitive growth, glycerol, ethanol, lactate medium PMID:12134146
- CBP2: null, homozygous diploid, competitive growth, glycerol, ethanol, lactate medium PMID:12134146
- CBP3: null, homozygous diploid, competitive growth, glycerol, ethanol, lactate medium PMID:12134146
- CBP4: null, homozygous diploid, competitive growth, glycerol, ethanol, lactate medium PMID:12134146
- CBS1: null, homozygous diploid, competitive growth, glycerol, ethanol, lactate medium PMID:12134146
- CBS2 (Cbs2p): null, homozygous diploid, competitive growth, glycerol, ethanol, lactate medium PMID:12134146
- CBT1: null, homozygous diploid, competitive growth, glycerol, ethanol, lactate medium PMID:12134146
- CCC2: null, homozygous diploid, competitive growth, glycerol, ethanol, lactate medium PMID:12134146
- CCM1: null, homozygous diploid, competitive growth, glycerol, ethanol, lactate medium PMID:12134146; null, large-scale survey, nonfermentable carbon source (2% glycerol) PMID:19300474
- CDC73: null, large-scale survey, nonfermentable carbon source (2% glycerol) PMID:19300474
- CEM1: null, homozygous diploid, competitive growth, glycerol, ethanol, lactate medium PMID:12134146
- CIN4: null, homozygous diploid, competitive growth, glycerol, ethanol, lactate medium PMID:12134146
- CIT1: null, homozygous diploid, competitive growth, glycerol, ethanol, lactate medium PMID:12134146
- CLC1: null, homozygous diploid, competitive growth, glycerol, ethanol, lactate medium PMID:12134146
- CMC1: null, homozygous diploid, competitive growth, glycerol, ethanol, lactate medium PMID:12134146; null, classical genetics, respiratory capacity is 40% of wild-type; respiratory defect is ameliorated by copper supplementatio PMID:18443040; null, classical genetics PMID:18443040; 1 more
- COA1: null, systematic mutation set, glycerol carbon source PMID:11907266; null, homozygous diploid, competitive growth, glycerol, ethanol, lactate medium PMID:12134146; null, classical genetics PMID:17882259
- COA4: null, homozygous diploid, competitive growth, glycerol, ethanol, lactate medium PMID:12134146
- COG1: null, homozygous diploid, competitive growth, glycerol, ethanol, lactate medium PMID:12134146
- COQ1: null, homozygous diploid, competitive growth, glycerol, ethanol, lactate medium PMID:12134146
- COQ10: null, homozygous diploid, competitive growth, glycerol, ethanol, lactate medium PMID:12134146; null, classical genetics PMID:16230336
- COQ2: null, homozygous diploid, competitive growth, glycerol, ethanol, lactate medium PMID:12134146
- COQ3: null, homozygous diploid, competitive growth, glycerol, ethanol, lactate medium PMID:12134146
- COQ4: null, homozygous diploid, competitive growth, glycerol, ethanol, lactate medium PMID:12134146
- COQ5: null, homozygous diploid, competitive growth, glycerol, ethanol, lactate medium PMID:12134146
- COQ6: null, homozygous diploid, competitive growth, glycerol, ethanol, lactate medium PMID:12134146
- COQ9: null, homozygous diploid, competitive growth, glycerol, ethanol, lactate medium PMID:12134146
- COR1: null, homozygous diploid, competitive growth, glycerol, ethanol, lactate medium PMID:12134146
- COX1: reduction of function, classical genetics, pronounced respiratory growth impairment(15.9 ± 1.8 h) PMID:32291342; reduction of function, classical genetics, pronounced respiratory growth impairment PMID:32291342; reduction of function, classical genetics, severe respiratory growth impairment (196.1 ± 78.4 h) PMID:32291342; 2 more
- COX10 (protoheme IX farnesyltransferase): null, homozygous diploid, competitive growth, glycerol, ethanol, lactate medium PMID:12134146
- COX11: null, homozygous diploid, competitive growth, glycerol, ethanol, lactate medium PMID:12134146
- COX12: null, homozygous diploid, competitive growth, glycerol, ethanol, lactate medium PMID:12134146
- COX14: null, homozygous diploid, competitive growth, glycerol, ethanol, lactate medium PMID:12134146; null, large-scale survey, nonfermentable carbon source (2% glycerol) PMID:19300474
- COX15: null, homozygous diploid, competitive growth, glycerol, ethanol, lactate medium PMID:12134146
- COX16: null, homozygous diploid, competitive growth, glycerol, ethanol, lactate medium PMID:12134146
- COX17 (copper metallochaperone COX17): null, homozygous diploid, competitive growth, glycerol, ethanol, lactate medium PMID:12134146
- COX18: null, homozygous diploid, competitive growth, glycerol, ethanol, lactate medium PMID:12134146
- COX19: null, homozygous diploid, competitive growth, glycerol, ethanol, lactate medium PMID:12134146
- COX20: null, homozygous diploid, competitive growth, glycerol, ethanol, lactate medium PMID:12134146
- COX23 (Cox23p): null, systematic mutation set, glycerol carbon source PMID:11907266; null, homozygous diploid, competitive growth, glycerol, ethanol, lactate medium PMID:12134146
- COX5A: null, homozygous diploid, competitive growth, glycerol, ethanol, lactate medium PMID:12134146
- COX6: null, homozygous diploid, competitive growth, glycerol, ethanol, lactate medium PMID:12134146
- COX7: null, homozygous diploid, competitive growth, glycerol, ethanol, lactate medium PMID:12134146
- COX8: null, homozygous diploid, competitive growth, glycerol, ethanol, lactate medium PMID:12134146
- COX9: null, homozygous diploid, competitive growth, glycerol, ethanol, lactate medium PMID:12134146
- CPR7: null, large-scale survey, nonfermentable carbon source (2% glycerol) PMID:19300474
- CQD1: null, classical genetics, non-fermentable carbon source, reduced growth rate with glycerol as carbon source; rescued by CoQ analogs, CoQ2 or CoQ4, as well as PMID:34362905; reduction of function, classical genetics, non-fermentable carbon source, reduced growth rate with glycerol as carbon source PMID:34362905
- CRD1: null, classical genetics, non-fermentable carbon source, slower growth and reach stationary phase at lower cell densities compared to wt PMID:9614098; null, homozygous diploid, competitive growth, glycerol, ethanol, lactate medium PMID:12134146
- CSF1: null, homozygous diploid, competitive growth, glycerol, ethanol, lactate medium PMID:12134146
- CST6: null, homozygous diploid, competitive growth, glycerol, ethanol, lactate medium PMID:12134146
- CTK3: null, systematic mutation set, glycerol carbon source PMID:11907266; null, large-scale survey, nonfermentable carbon source (2% glycerol) PMID:19300474
- CTR1: null, homozygous diploid, competitive growth, glycerol, ethanol, lactate medium PMID:12134146
- CYC1: null, homozygous diploid, competitive growth, glycerol, ethanol, lactate medium PMID:12134146; reduction of function, classical genetics, nonfermentable carbon source (synthetic lactate medium), hundreds of cyc1 alleles were isolated in this study PMID:4367877
- CYC2: null, homozygous diploid, competitive growth, glycerol, ethanol, lactate medium PMID:12134146
- CYC3: null, homozygous diploid, competitive growth, glycerol, ethanol, lactate medium PMID:12134146
- CYK3: null, systematic mutation set, glycerol carbon source PMID:11907266
- CYM1: null, large-scale survey, nonfermentable carbon source (2% glycerol) PMID:19300474
- CYS4: null, homozygous diploid, competitive growth, glycerol, ethanol, lactate medium PMID:12134146
- CYT1: null, homozygous diploid, competitive growth, glycerol, ethanol, lactate medium PMID:12134146
- CYT2 (cytochrome c1 heme lyase CYT2): null, homozygous diploid, competitive growth, glycerol, ethanol, lactate medium PMID:12134146
- DCS1: null, homozygous diploid, competitive growth, glycerol, ethanol, lactate medium PMID:12134146
- DDL1: null, homozygous diploid, competitive growth, glycerol, ethanol, lactate medium PMID:12134146
- DIA4: null, homozygous diploid, competitive growth, glycerol, ethanol, lactate medium PMID:12134146; null, large-scale survey, nonfermentable carbon source (2% glycerol) PMID:19300474
- DID4: null, homozygous diploid, competitive growth, glycerol, ethanol, lactate medium PMID:12134146
- DIP5: null, homozygous diploid, competitive growth, glycerol, ethanol, lactate medium PMID:12134146
- DMO1: null, systematic mutation set, glycerol carbon source PMID:11907266; null, homozygous diploid, competitive growth, glycerol, ethanol, lactate medium PMID:12134146
- DNM1: reduction of function, classical genetics, nonfermentable carbon source, exhibits very slow growth in media containing glycerol as carbon source PMID:34157431
- DOA4: null, homozygous diploid, competitive growth, glycerol, ethanol, lactate medium PMID:12134146
- DOC1 (anaphase promoting complex subunit DOC1): null, homozygous diploid, competitive growth, glycerol, ethanol, lactate medium PMID:12134146
- DSS1: null, homozygous diploid, competitive growth, glycerol, ethanol, lactate medium PMID:12134146
- EAF7: null, homozygous diploid, competitive growth, glycerol, ethanol, lactate medium PMID:12134146
- EGD2: null, classical genetics PMID:9482879; null, heterozygous diploid PMID:27346163
- EMI1: null, systematic mutation set, glycerol carbon source PMID:11907266; null, homozygous diploid, competitive growth, glycerol, ethanol, lactate medium PMID:12134146
- EMP70: null, homozygous diploid, competitive growth, glycerol, ethanol, lactate medium PMID:12134146
- EOS1: null, homozygous diploid, competitive growth, glycerol, ethanol, lactate medium PMID:12134146
- ERG2: null, homozygous diploid, competitive growth, glycerol, ethanol, lactate medium PMID:12134146
- ERG24 (delta(14)-sterol reductase): null, homozygous diploid, competitive growth, glycerol, ethanol, lactate medium PMID:12134146
- ERG3: null, homozygous diploid, competitive growth, glycerol, ethanol, lactate medium PMID:12134146
- ETR1: null, homozygous diploid, competitive growth, glycerol, ethanol, lactate medium PMID:12134146
- EUG1: null, homozygous diploid, competitive growth, glycerol, ethanol, lactate medium PMID:12134146
- EXO5: null, homozygous diploid, competitive growth, glycerol, ethanol, lactate medium PMID:12134146
- FAB1: null, homozygous diploid, competitive growth, glycerol, ethanol, lactate medium PMID:12134146
- FBP1: null, homozygous diploid, competitive growth, glycerol, ethanol, lactate medium PMID:12134146
- FBP26: null, homozygous diploid, competitive growth, glycerol, ethanol, lactate medium PMID:12134146
- FET3: null, homozygous diploid, competitive growth, glycerol, ethanol, lactate medium PMID:12134146
- FLX1: null, classical genetics, decreased oxygen consumption with succinate as carbon source PMID:18279395
- FMC1 (Fmc1p): null, homozygous diploid, competitive growth, glycerol, ethanol, lactate medium PMID:12134146; null, large-scale survey, nonfermentable carbon source (2% glycerol) PMID:19300474
- FMP25: null, homozygous diploid, competitive growth, glycerol, ethanol, lactate medium PMID:12134146
- FPR2: null, homozygous diploid, competitive growth, glycerol, ethanol, lactate medium PMID:12134146
- FTR1: null, homozygous diploid, competitive growth, glycerol, ethanol, lactate medium PMID:12134146
- FUM1: null, homozygous diploid, competitive growth, glycerol, ethanol, lactate medium PMID:12134146
- FYV6 (Fyv6p): null, systematic mutation set, glycerol carbon source PMID:11907266
- FZO1: null, homozygous diploid, competitive growth, glycerol, ethanol, lactate medium PMID:12134146
- GCN5: null, systematic mutation set, glycerol carbon source PMID:11907266
- GCV3: null, homozygous diploid, competitive growth, glycerol, ethanol, lactate medium PMID:12134146
- GDT1: null, homozygous diploid, competitive growth, glycerol, ethanol, lactate medium PMID:12134146
- GEF1: null, homozygous diploid, competitive growth, glycerol, ethanol, lactate medium PMID:12134146
- GEP3: null, homozygous diploid, competitive growth, glycerol, ethanol, lactate medium PMID:12134146; null, large-scale survey, nonfermentable carbon source (2% glycerol) PMID:19300474
- GEP4: null, homozygous diploid, competitive growth, glycerol, ethanol, lactate medium PMID:12134146
- GEP5: null, homozygous diploid, competitive growth, glycerol, ethanol, lactate medium PMID:12134146
- GEP7: null, homozygous diploid, competitive growth, glycerol, ethanol, lactate medium PMID:12134146
- GET1: null, systematic mutation set, glycerol carbon source PMID:11907266
- GET2: null, homozygous diploid, competitive growth, glycerol, ethanol, lactate medium PMID:12134146; null, large-scale survey, nonfermentable carbon source (2% glycerol) PMID:19300474
- GGC1: null, homozygous diploid, competitive growth, glycerol, ethanol, lactate medium PMID:12134146
- GID11: null, homozygous diploid, competitive growth, glycerol, ethanol, lactate medium PMID:12134146
- GIN4 (protein kinase GIN4): null, homozygous diploid, competitive growth, glycerol, ethanol, lactate medium PMID:12134146
- GLC8: null, systematic mutation set, glycerol carbon source PMID:11907266
- GLD1: null, large-scale survey, nonfermentable carbon source (2% glycerol) PMID:19300474
- GLO3: null, homozygous diploid, competitive growth, glycerol, ethanol, lactate medium PMID:12134146
- GRX5: null, homozygous diploid, competitive growth, glycerol, ethanol, lactate medium PMID:12134146; null, large-scale survey, nonfermentable carbon source (2% glycerol) PMID:19300474
- GTF1: null, homozygous diploid, competitive growth, glycerol, ethanol, lactate medium PMID:12134146
- GUP1: null, systematic mutation set, glycerol carbon source PMID:11907266; null, homozygous diploid, competitive growth, glycerol, ethanol, lactate medium PMID:12134146
- HAP2: null, homozygous diploid, competitive growth, glycerol, ethanol, lactate medium PMID:12134146
- HAP3: null, homozygous diploid, competitive growth, glycerol, ethanol, lactate medium PMID:12134146
- HAP4: null, homozygous diploid, competitive growth, glycerol, ethanol, lactate medium PMID:12134146
- HAP5: null, homozygous diploid, competitive growth, glycerol, ethanol, lactate medium PMID:12134146
- HCM1 (Hcm1p): null, homozygous diploid, competitive growth, glycerol, ethanol, lactate medium PMID:12134146
- HEM14: null, homozygous diploid, competitive growth, glycerol, ethanol, lactate medium PMID:12134146
- HEM25: null, homozygous diploid, competitive growth, glycerol, ethanol, lactate medium PMID:12134146
- HER2: null, homozygous diploid, competitive growth, glycerol, ethanol, lactate medium PMID:12134146; null, large-scale survey, nonfermentable carbon source (2% glycerol) PMID:19300474; null, classical genetics, glucose (0.6%) PMID:30283131; 1 more
- HFA1: null, homozygous diploid, competitive growth, glycerol, ethanol, lactate medium PMID:12134146
- HFI1: null, homozygous diploid, competitive growth, glycerol, ethanol, lactate medium PMID:12134146
- HHT1: reduction of function, classical genetics, YPEG PMID:32631887
- HMI1: null, homozygous diploid, competitive growth, glycerol, ethanol, lactate medium PMID:12134146; null, classical genetics, YEPG media PMID:16358299
- HSP31: null, homozygous diploid, competitive growth, glycerol, ethanol, lactate medium PMID:12134146
- HSV2: null, classical genetics, minimal glycerol medium PMID:11536337
- HTA1: null, homozygous diploid, competitive growth, glycerol, ethanol, lactate medium PMID:12134146
- HTD2: null, homozygous diploid, competitive growth, glycerol, ethanol, lactate medium PMID:12134146
- HUR1: null, systematic mutation set, glycerol carbon source PMID:11907266
- IBA57: null, homozygous diploid, competitive growth, glycerol, ethanol, lactate medium PMID:12134146; null, classical genetics, glycerol medium PMID:18086897
- ICP55: null, classical genetics, glycerol PMID:24116217
- IDH1: null, large-scale survey, nonfermentable carbon source (2% glycerol) PMID:19300474
- IDH2: null, classical genetics, nonfermentable carbon source (glycerol or lactate) PMID:1939242; reduction of function, classical genetics, nonfermentable carbon source (2% ethanol) PMID:11714283; null, homozygous diploid, competitive growth, glycerol, ethanol, lactate medium PMID:12134146
- IFM1: null, homozygous diploid, competitive growth, glycerol, ethanol, lactate medium PMID:12134146
- ILM1: null, systematic mutation set, glycerol carbon source PMID:11907266
- IMG2: null, homozygous diploid, competitive growth, glycerol, ethanol, lactate medium PMID:12134146
- IMP1: null, homozygous diploid, competitive growth, glycerol, ethanol, lactate medium PMID:12134146
- IMP2: null, homozygous diploid, competitive growth, glycerol, ethanol, lactate medium PMID:12134146
- IMP21: null, homozygous diploid, competitive growth, glycerol, ethanol, lactate medium PMID:12134146
- INA22: null, homozygous diploid, competitive growth, glycerol, ethanol, lactate medium PMID:12134146
- INP52: null, large-scale survey, nonfermentable carbon source (2% glycerol) PMID:19300474
- IRA2: null, homozygous diploid, competitive growth, glycerol, ethanol, lactate medium PMID:12134146
- IRC14: null, homozygous diploid, competitive growth, glycerol, ethanol, lactate medium PMID:12134146
- IRC19 (Irc19p): null, homozygous diploid, competitive growth, glycerol, ethanol, lactate medium PMID:12134146
- IRC3: null, homozygous diploid, competitive growth, glycerol, ethanol, lactate medium PMID:12134146
- ISA1: null, homozygous diploid, competitive growth, glycerol, ethanol, lactate medium PMID:12134146

Child terms with annotated genes: respiratory growth: decreased rate (glycerol) (23); respiratory growth: decreased rate (ethanol | glycerol) (145); respiratory growth: decreased rate (ethanol) (5); respiratory growth: decreased rate (acetate) (1); respiratory growth: decreased rate (lactate) (2); respiratory growth: decreased rate (sodium acetate) (1); respiratory growth: decreased rate (sodium lactate) (1); respiratory growth: decreased rate (sodium pyruvate) (1)
